Organism: Saccharomyces cerevisiae S288C
Source: Saccharomyces Genome Database phenotype annotations

Genes whose perturbation gives this phenotype (1):
- SLT2 (mitogen-activated serine/threonine-protein kinase SLT2): null, classical genetics, decreased resistance to fludioxonil in a strain engineered to express the group III hybrid histidine PMID:35887509; reduction of function, classical genetics, decreased resistance to fludioxonil in a strain engineered to express the group III hybrid histidine PMID:35887509

Phenotype: resistance to chemicals: decreased (fludioxonil)
Parent terms: is a resistance to chemicals: decreased
